GOBP_REGULATION_OF_MULTICELLULAR_ORGANISMAL_DEVELOPMENT
Homo sapiens, MSigDB 2026.2.Hs, GO biological process

regulation of multicellular organismal development

Exact source: GO:2000026

Members (1318):
IL1B, SP1, C5, SPP1, FGF18, CEACAM1, SPINK5, CLDN5, FXR1, SEMA6C, GPR55, BHLHE40, PLCG1, SOX11, PPP1CC, SFRP4, PNP, NAXE, IL13RA1, SLITRK2, EXTL3, CST7, BMP10, TNN, DISC1,
MIR223, HES2, CLIC3, ANGPT4, TGFB2, YY1, PSMB9, MIR590, RBM15, MIR518B, G6PD, TRAK2, PRKCZ, CCL24, DAG1, SASH1, CAPRIN1, MAPK1, FOXC2, CR1, MACROH2A1, MIR1-1, SGPP1, SMAD7, FBXW7,
MAFG, CCNB1, SMARCD1, SARS1, NINJ1, NEURL1, VSIR, CCSAP, MIR18A, FSTL3, HGS, PTPN11, IPO7, ZNF16, MIR199A1, LPIN1, BATF, STIM1, FOXO3, TRADD, HDAC2, GDF3, PF4, SYT4, REG3G,
MIR25, GDI1, RGS2, FOXE3, MIR548C, OAS2, LAMA4, EHMT1, TGFBR1, TFE3, ANKRD27, LILRB3, IL12RB1, HDAC1, LOXL3, INO80D, MIR939, XRCC6, H4C15, GHRL, YEATS2, ACIN1, STATH, MIR200B, KCNK18,
ABL1, ABCB10, MIR24-1, GORASP1, CFL1, EIF2AK3, AKAP6, SFRP1, PDE3B, PRMT1, ADD1, PSMB10, PROM1, NKX6-2, EIF6, YWHAH, JMJD8, TNFSF18, DDR2, MIR20B, MIR17, ADCY10, MIR99B, PRKD1, P2RX5,
CUX2, PLK2, RUNX1, H4C6, PITX3, TNMD, KIF14, NKX6-1, IL4, DLL1, H4C9, MIR125B1, MIR145, CXCL8, SMARCE1, ROCK2, KDR, ACTL6B, SCX, CD160, SMARCD2, L1CAM, SMARCC1, INSR, ZPR1,
TMEM100, ANXA1, MAPK14, PCID2, MIR30A, PKP1, H4C4, HIF1A, CREB3L1, FOXC1, P4HTM, BMP6, RFLNA, OCSTAMP, PSMA7, SS18L1, KDF1, HIPK2, PADI6, IL10, PKP3, RNF6, DAB2IP, MEIS1, MIR302A,
ST8SIA2, MIR378A, PTHLH, CDK1, COL4A3, PHF10, JCAD, KAT7, TMEM176B, IKZF3, CNMD, GDF9, ZNF800, OXT, MIR200C, EEF2K, CCR3, GFAP, IL23A, ABCA12, HMGB2, TENT5A, B4GALT5, PRMT6, CEMIP2,
ZBTB1, FGF1, GDF6, TSPAN12, HOXA9, PRKCI, NRXN1, SEMA4A, ECSCR, NBR1, PAX2, SMAD3, UBASH3B, ANGPTL4, BRD2, GPNMB, CDK18, ACTR8, ZNF304, LGALS9, CCR2, CD46, MACROH2A2, JAK3, FLT1,
PITHD1, PAX4, MIR492, BCL11A, S100A1, EPHA7, ANXA3, GATA4, TNFRSF12A, ZNF683, STAB1, CIB1, PRKD2, NUMBL, AMTN, IL1RAPL1, ADM, CLSTN3, PDPK1, ADGRG6, CUL7, TGM2, ZFP36, FGF23, VDR,
PDCD6, CDKL3, CERS2, MIR30B, GAL, HSPA9, FST, PSMB2, H4C13, CUL4B, PER2, H4C5, GBX2, LEO1, TRPV2, SFRP2, ADGRB3, TEK, MIR185, CHRNA7, MT3, CORO1C, CTNNBIP1, MIR34C, SMARCA4,
LAG3, DOCK7, DSG2, FBXW8, MIR181C, RAB14, TRAF6, EFNA5, MIR204, FEZF2, FGFR2, PTPRS, NEGR1, SIRT6, TMEM64, HELT, ZNF488, RPTOR, TNFSF9, CUX1, EPHB3, WDR62, MIR30C1, EFNB3, PRKG2,
PRDM1, BMP1, KIAA0319, PSG9, MYOZ1, SRPX2, MIRLET7G, CDH2, FOXP3, F2, ZFP36L1, HAX1, SPINT1, KL, ELAPOR2, MIR208A, VGLL4, TBX2, MIR212, SLC20A2, FBN2, APOH, CX3CL1, TCTA, FBN1,
HLTF, LYN, CDKL5, VIM, GPM6B, PTPN6, NLRP7, PRKX, IL2RG, ZBTB7B, HLA-B, H4C2, ISLR, CYBB, NLGN3, MAFF, CAMP, IL2RB, HAP1, ANGPTL3, RTN4R, NPTN, ASCL1, ULK2, MAP6,
WNT7A, NAP1L1, PAK4, TOX, STAT3, TBC1D24, KLK3, MIR181B1, GLUL, CCL3, THBS1, IFNL1, NOS1, ENPP1, RFLNB, ING5, GAB1, ZEB1, ODAPH, PPP1R16B, TBXA2R, PROC, RAMP2, ITGA5, STAU2,
NUMB, LDLR, TBX5, ITGB2, YAP1, TOMM70, PTEN, DCC, SNAI2, ANGPT2, MME, HK2, CLCN2, TRIM16, SOX10, WDR5, RACK1, CYP1B1, H4C8, BMPR1B, PLXNC1, OSR2, SPRED2, FOXA2, CBLN1,
SNW1, RUFY3, RAPGEF3, INHA, HMGB1, WNT3, GADD45A, LAMA5, REST, HEY2, NKX3-2, ADIPOQ, KRT17, KCNK2, TJP1, AHSG, IHH, YJEFN3, PPP3CA, NOCT, MTURN, MCF2, NR2C2, CCL19, ATP2B1,
CLEC12A, RHOH, TMIGD2, CNTF, KHDC3L, AP3B1, GSK3A, PDCL3, DR1, MAPRE3, UTP25, IL1A, DSG1, HMOX1, PIM1, OOEP, NTN1, SHTN1, MIR885, EMILIN1, LRP8, VEZF1, PCM1, ACVR1, BMP2K,
ATF2, DICER1, LEF1, RNF220, ROBO2, KDM1A, CX3CR1, ASCL2, MPL, HLA-G, GPER1, QKI, SYNDIG1, TBX20, PLAG1, CCN4, WNK1, BAIAP2, NLRP2, FOXJ1, MIR181A2, MIR199B, HES3, NOTCH2, MAP3K13,
RNF10, PAFAH1B1, PTPN13, DUSP18, MMP20, MIR10A, MIR19B1, MIR18B, LEP, BLTP1, IQSEC2, SIX4, BRCA1, IL20, NME2, SOX17, LHX2, MIR16-1, APELA, WNT4, S1PR3, DIP2B, THY1, MTDH, SOX15,
RBM19, MIR1224, GATA2, PSMB4, NLGN2, EPHA1, AQP3, RFX3, NUMA1, MIR503, RHEX, DLG4, NOTUM, GAS6, CTDP1, IL5, ZG16B, LILRB2, PAX8, IL7, MBOAT2, LAMB1, E2F1, EMILIN2, OTX2,
CHODL, LRRC4B, CLCF1, KAT2A, SLC7A5, NR1D1, FOXO4, ABHD17A, DUSP6, P2RX7, CDON, ADAM10, SORL1, PAX6, SLC30A1, MIR132, BTG1, PARD3, SPAAR, NF1, EPHB1, TYROBP, TFPT, CDC73, PAF1,
IL34, DLK1, ATOH8, ETS1, CXCR4, EGLN1, CTLA4, NLRP3, PLA2G3, GPR65, RAG1, MIMS2, TNFSF12, LIMK1, SPRY2, CD74, SPRR5, MESP1, PPARA, PSMA4, TMEM178A, GLI1, BHLHE41, LAMA3, ABCC8,
ANO6, ETV4, LGALS1, ANXA2, VASH1, PTK2B, FZD3, PAK1, PSMA1, IRF1, GPR137B, L3MBTL1, CDH3, SIX2, SYK, E2F2, YTHDF2, IL4I1, ARNT, S1PR2, PRDM16, PTGER1, BMPR2, CD40, CLSTN2,
SKIL, MIR21, PARP6, MYC, MMP14, LDB1, MEGF8, MIR34B, POU4F2, RNH1, NFKBID, TESPA1, PKM, SLITRK3, DDB1, WNT9A, IL12B, EEIG1, MMRN2, MYSM1, KAT14, OPA1, ERBB4, MIR214, FBXO5,
KLF13, TIE1, GDPD2, INO80, PRELID1, NFRKB, ZC3H8, MAP1B, DNTTIP1, AMBRA1, SOX5, MAP2, BGLAP, DAAM2, GRID2, B2M, MIR143, MIR205, SIRT2, MIR1298, SCIN, ARMCX5-GPRASP2, TWIST1, GDF2, MIR361,
DKK1, BMP2, PRTG, SEMA7A, MEIS2, DDAH1, SLC4A2, JUP, IL2RA, HTN1, BAD, NODAL, BRD4, COPS3, DCAF13, CNTFR, CRB2, ERBIN, TREM2, IKBKB, GREM1, AMIGO1, MAPT, PPARGC1B, PTPRM,
SMARCD3, CD24, IDH2, DSP, ANGPTL7, FBLN5, RXRB, PTN, C1QC, HLA-DRB1, MED1, KAT5, DSPP, LGI4, FES, CLSTN1, RGS14, AMOT, STAT5B, SEMA4D, BASP1, ADAMTS7, PML, PBRM1, HPSE,
TPPP, SLAMF8, TMEM176A, GGCX, THBS4, RGMA, REG3A, DSCAM, CD80, MIR101-1, SLITRK6, ARID2, WNT3A, ZNF219, GTF2I, CSF3, SHH, NOS3, IL4R, ACVR2A, ZMIZ1, SPRED3, PSMA2, BRD7, MIR222,
HLA-DRA, SMARCC2, PROX1, MIR126, LIG4, SLITRK1, SYNJ2BP, RARA, EPHA4, ACTN3, GPR137, WFDC2, TLR9, ACTB, CD27, ANKRD54, RCOR1, VSTM5, MBD1, RLIM, PIK3CD, SPEN, CDH1, ISLR2, SPRY1,
NRG1, HSF1, RIPK1, TNFAIP3, ZAP70, VASH2, PRL, ADAM8, CD69, KRT1, GRM5, ADM2, TNF, SOX6, TSPO, IL27, CEBPB, CSF1, EFNA1, MSX1, FAXDC2, MIR329-1, MIR193A, FGF13, EGF,
SLC12A2, EGR2, PSMA6, STAT1, APOLD1, FOXJ2, TDG, PTH, RAPGEF2, GATA1, MACF1, DLG5, MIR20A, KLF2, NOTCH4, WNT2, SMARCB1, POR, ADGRB1, CYP27B1, EPHA2, MIR494, SPHK1, CHADL, LRRC17,
FGF2, NCOA3, RGCC, AQP1, LRP4, MGP, RBPJ, EFNA3, TSPAN18, PPARD, FCRL3, PRKCH, GATA3, MEF2C, ROBO3, PTPRZ1, INHBA, F3, ROBO1, RUVBL1, WARS1, EPN2, MIDEAS, JUNB, GRN,
ATG7, NEDD9, HES1, MIR873, MIR29B1, OPRM1, DDRGK1, CTNND1, ACTL6A, BRPF1, HYAL1, HRG, PIK3R6, PIK3CB, EMC10, EPHB2, MDK, OBSL1, PGK1, ISM1, ZFPM2, IL6, PLXNB2, CTR9, NR5A2,
TNFAIP6, AGGF1, HSPB6, KRT14, TLR2, MINAR1, FOXN1, PRKCB, MIR30E, SERPINF1, MIR27B, SMARCA2, BRD1, JAM2, THPO, C3, NLRP5, CCN1, WNT11, RASGRP1, DPYSL5, POU4F1, RPS6KA6, IL13, C3AR1,
CAMK4, SKI, CHI3L1, KRIT1, PTGIS, MALT1, MIR125A, FASLG, HOOK3, ITGB3, NFAM1, AJAP1, INO80C, GDNF, LTF, PSMA3, IFNB1, FXR2, MYRF, VEGFB, SFN, CALCA, SLITRK4, MIR29A, NELL1,
APCS, ISL1, MIR451A, IFNG, TERT, ADGRA2, MIR1908, H4C3, VEGFC, IL1RAP, MEST, F11R, CXCL10, THBS2, MIR137, BDNF, ZC3H12A, RBX1, ZBED3, SGF29, KLHL25, MIR19A, PSMB1, CAV3, AGRN,
SULT2B1, TNFSF4, METTL14, HSPB1, EMP2, NPPB, IGDCC4, IL23R, DUSP10, PSMB3, MTOR, ATOH1, AKT3, ERFE, NRDC, TRIM46, DHX36, PLXNB1, ITGB1, GOLGA4, TP73, TMEM98, ZFP36L2, SRGN, FZD9,
ROCK1, TSC22D1, ADAMTS12, IL2, TENM4, MIR130A, HCLS1, SEMA6A, LAMC1, ISG15, SOX12, SHC1, NOTCH1, ZDHHC21, AMELX, COL4A2, TNFRSF1B, LAMA2, SIGLEC15, TAOK3, EFEMP1, PLCB1, ZBED2, ID2, STAT5A,
SIX1, BIN1, SPARC, CAV1, NFE2L2, HOXA5, SGMS2, RC3H1, SMURF1, SLIT1, NR5A1, ACVRL1, ZNF335, H4C14, AXL, SOX9, WNT1, TGFB1, LTA, KRT36, WNT5A, IL17D, CD86, RXRA, TRIM32,
CXCR3, ZFPM1, EDN1, TBX21, METRN, HOXB8, ULK1, RHOJ, TRIP12, ERRFI1, SHOC2, NF2, HOXA7, LAMA1, MYDGF, ARID1B, CD2, CD36, RAB7B, MIR31, BTK, TTBK1, RELA, ALOX5, SOCS5,
TGFBR2, TMEM119, SKIC8, MIR377, APPL2, MIR509-1, MIR138-1, APLNR, POGLUT1, EP300, MECP2, NFKBIZ, KAT6A, MYB, SOX13, ALOX15B, CXCL12, RRAS, CRTAM, DBN1, SART1, TAPT1, GLI2, TRPM4, FUT1,
H4C11, TADA2A, HES7, AGO1, BRPF3, ARHGEF2, BMP4, SOCS1, CUL4A, IFNA2, SMAD1, MIR221, RUVBL2, CCBE1, SRSF6, TRAK1, NTRK2, SOX4, DYNLT1, TNFRSF11A, MIRLET7B, CARTPT, DRD2, CCN6, SERPINE2,
HSPA1B, NCKAP1L, SEMA3G, IRF7, SEMA3E, PLXND1, CNOT4, RUNX3, ACACB, RECK, TRPC5, TFAP2A, S1PR1, HES6, ZBTB16, IRF4, ACVR2B, CAPN3, GBX1, ADAM12, SH3RF1, SLITRK5, SERPINE1, JAK1, PTPRD,
RHOA, MIR217, NRP1, HOXA11, MIR29C, KISS1R, KRT84, NLGN1, ZNF354C, ENAM, TLR4, SHOX2, MIR375, OSR1, NSUN5, TCF7, PIK3CG, PTPN2, SOD1, SOX8, AGER, RACGAP1, ARHGAP4, IL7R, ADGRB2,
FEZF1, CLPTM1, ANAPC2, NIPBL, ATP2B4, TNFRSF1A, FMR1, TADA3, TRPS1, PPARG, BMPR1A, SEPTIN7, HIPK1, ADAMTS9, VCL, ADNP, LILRB1, ZNF675, FANCA, KAT6B, PDCD10, SPRED1, CDK6, NTRK1, ACVR1B,
TNFSF11, TNFRSF21, TLE6, PRUNE1, IGF1, RAB21, GLI3, BMAL1, IL17F, SHANK3, H4C1, MIR495, GDF5, VNN1, ADAMTS1, NOG, SLC8A1, HES5, SEMA6D, KISS1, MIR150, GHSR, EVI2B, H4C16, KLF7,
ITGAX, JAG1, TMEM131L, STAC2, LRP2, CDKN2A, TLR3, CAPRIN2, IL36B, MIR34A, BCL6, DCT, NKAP, MIR505, CAMK2B, RBP4, HEYL, ANKH, WNT6, ZZZ3, C5AR1, TRIM11, NFE2L1, WT1, SLIT2,
ESRP1, MBIP, TRIB1, MIR640, CCR1, SEMA5A, IL17A, CCL11, FZD4, S100B, S100A10, ZFYVE27, CBFB, LRG1, BCOR, MIR142, TWF2, LILRB4, HHEX, ITGB8, PRMT5, MAG, MIR15A, MIR487B, DCN,
DCSTAMP, RHOB, MIR210, INPP5D, CDH5, ZNF365, SULF1, SMOC2, RASSF10, TAL1, PSMA5, LOXL2, BMP7, OVOL2, LHX1, PRKDC, CCM2, CMA1, MIR92A1, RELN, HSPG2, KIT, SP100, FYN, RC3H2,
ARID1A, PLXNB3, RLN2, RETN, PURB, FOXP1, CFTR, MIR486-1, RAG2, MMP9, MIR424, BMPER, NCMAP, XBP1, HMGA2, AGO2, GATA6, VEGFA, ADGRV1, OVOL3, FADD, ECM1, TESC, RTN4, LIF,
ATRAID, RGS4, GPRASP3, KAT2B, MEAF6, TM4SF19, EPN1, PSMB8, CD4, PCK1, CXCL13, CTNNB1, PRXL2A, TXLNG, CASP8, IL18, LRRC4C, HEY1, SIRT1, H4C12, MIR106B, FERMT1, KRT15, PRKCA, MIR15B,
NPR1, SPI1, ASPN, HSPA1A, PKDCC, CD34, KLF4, MAFB, WDPCP, METTL3, MIR146A, OR10J5, FCGR2B, BAG6, DRD3, TGFBR3, GFI1B, ERBB2
